Organism: Homo sapiens
Source: miEAA, miRTarBase mature

microRNAs (185):
hsa-miR-548n, hsa-miR-219a-2-3p, hsa-miR-4745-3p, hsa-miR-6766-5p, hsa-miR-5011-5p, hsa-miR-6887-5p, hsa-miR-6797-5p, hsa-miR-548e-3p, hsa-miR-6071, hsa-miR-5586-3p, hsa-miR-3141, hsa-miR-4306, hsa-miR-1908-5p, hsa-miR-6785-5p, hsa-miR-6817-5p, hsa-miR-4524a-3p, hsa-miR-548aj-3p, hsa-miR-335-3p, hsa-miR-4693-3p, hsa-miR-3689a-3p, hsa-miR-6877-5p, hsa-miR-6133, hsa-miR-5681a, hsa-miR-6812-3p, hsa-miR-128-2-5p,
hsa-miR-3175, hsa-miR-548aq-5p, hsa-miR-3648, hsa-miR-5197-3p, hsa-miR-4685-5p, hsa-miR-548ah-3p, hsa-miR-548ae-5p, hsa-miR-548ar-5p, hsa-miR-7110-3p, hsa-miR-4728-5p, hsa-miR-548ak, hsa-miR-1226-5p, hsa-miR-4731-5p, hsa-miR-1252-5p, hsa-miR-6804-5p, hsa-miR-1277-5p, hsa-miR-3646, hsa-miR-92b-5p, hsa-miR-548bb-5p, hsa-miR-6838-3p, hsa-miR-4721, hsa-miR-4773, hsa-miR-548aq-3p, hsa-miR-744-5p, hsa-miR-7110-5p,
hsa-miR-3689c, hsa-miR-6507-5p, hsa-miR-4769-3p, hsa-miR-663a, hsa-miR-6848-5p, hsa-miR-6883-5p, hsa-miR-548ae-3p, hsa-miR-1237-5p, hsa-miR-92a-3p, hsa-miR-548j-5p, hsa-miR-148b-5p, hsa-miR-6874-3p, hsa-miR-4723-5p, hsa-miR-6795-5p, hsa-miR-4739, hsa-miR-149-3p, hsa-miR-651-3p, hsa-miR-1538, hsa-miR-3191-3p, hsa-miR-6129, hsa-miR-6779-5p, hsa-miR-190a-3p, hsa-miR-410-3p, hsa-miR-6783-3p, hsa-miR-7109-5p,
hsa-miR-6799-5p, hsa-miR-548au-5p, hsa-let-7b-5p, hsa-miR-548ac, hsa-miR-5787, hsa-miR-548y, hsa-miR-548c-5p, hsa-miR-6780a-5p, hsa-miR-6788-5p, hsa-miR-939-3p, hsa-miR-548o-5p, hsa-miR-513a-5p, hsa-miR-3615, hsa-miR-548bb-3p, hsa-miR-548a-5p, hsa-miR-548ap-5p, hsa-miR-3192-5p, hsa-miR-30c-1-3p, hsa-miR-4441, hsa-miR-548am-5p, hsa-miR-615-3p, hsa-miR-940, hsa-miR-548i, hsa-miR-1273h-5p, hsa-miR-6837-5p,
hsa-miR-4270, hsa-miR-548b-5p, hsa-miR-6842-5p, hsa-miR-4756-5p, hsa-miR-5196-5p, hsa-miR-4668-5p, hsa-miR-548ad-5p, hsa-miR-4644, hsa-miR-7106-5p, hsa-miR-6731-5p, hsa-miR-6756-5p, hsa-miR-6742-3p, hsa-miR-27b-3p, hsa-miR-1251-3p, hsa-miR-548x-3p, hsa-miR-8085, hsa-miR-889-3p, hsa-miR-219b-3p, hsa-miR-6752-5p, hsa-miR-128-1-5p, hsa-miR-548az-3p, hsa-miR-148a-5p, hsa-miR-548as-5p, hsa-miR-1180-3p, hsa-miR-548f-3p,
hsa-miR-5698, hsa-miR-6130, hsa-miR-6778-5p, hsa-miR-590-3p, hsa-miR-1249-5p, hsa-miR-1343-3p, hsa-miR-7160-3p, hsa-miR-3976, hsa-miR-6127, hsa-miR-6870-5p, hsa-miR-6754-5p, hsa-miR-3185, hsa-miR-4505, hsa-miR-548j-3p, hsa-miR-24-3p, hsa-miR-548ar-3p, hsa-miR-6805-5p, hsa-miR-328-5p, hsa-miR-6878-5p, hsa-miR-548av-3p, hsa-miR-6828-3p, hsa-miR-4747-5p, hsa-miR-186-5p, hsa-miR-9500, hsa-miR-149-5p,
hsa-miR-548ay-5p, hsa-miR-27a-3p, hsa-miR-548am-3p, hsa-miR-548w, hsa-miR-5683, hsa-miR-548d-5p, hsa-miR-1321, hsa-miR-548h-5p, hsa-miR-3616-3p, hsa-miR-548h-3p, hsa-miR-221-3p, hsa-miR-185-5p, hsa-miR-1245b-3p, hsa-miR-548z, hsa-miR-30c-2-3p, hsa-miR-30b-3p, hsa-miR-7111-5p, hsa-miR-6760-5p, hsa-miR-125b-5p, hsa-miR-1233-5p, hsa-miR-6852-5p, hsa-miR-4775, hsa-miR-6885-5p, hsa-miR-302f, hsa-miR-4510,
hsa-miR-6846-5p, hsa-miR-3662, hsa-miR-1253, hsa-miR-548d-3p, hsa-miR-548a-3p, hsa-miR-3689b-3p, hsa-miR-559, hsa-miR-548ab, hsa-miR-4286, hsa-miR-6787-5p

microRNA set: KHSRP
